double-strand break repair via synthesis-dependent strand annealing
Candidozyma auris, Gene Ontology annotations

SDSA is a major mechanism of double-strand break repair in mitosis which allows for the error-free repair of a double-strand break without the exchange of adjacent sequences. The broken DNA searches for and base pairs with a homologous region in an intact chromosome. DNA synthesis initiates from the 3' end of the invading DNA strand, using the intact chromosome as the template. Newly synthesized DNA is then displaced from the template and anneal with its complement on the other side of the double-strand break.

Identifier: GO:0045003
Parent terms: is a double-strand break repair via homologous recombination
Child terms with annotated genes: DNA recombinase assembly (1); meiotic strand displacement involved in double-strand break repair via SDSA (1)
Aspect: biological process
Evidence codes: IEA electronic annotation

Genes annotated directly (2):
- B9J08_003938: acts upstream of or within, IEA
- B9J08_000907: acts upstream of or within, IEA

Further genes annotated to more specific terms (1):
- RAD51 (recombinase RAD51)
